pancreas (part 6 of 6)
Mus musculus, Alliance of Genome Resources curated wild-type expression

Identifier: EMAPA:17503
Parent terms: is a foregut-midgut junction gland; part of gut; part of foregut-midgut junction
Child terms with annotated genes: body of pancreas (7); head of pancreas (12); tail of pancreas (7); pancreas mesenchyme (93); pancreas parenchyma (187); pancreatic duct (131); dorsal pancreatic duct (6); endocrine pancreas (185); exocrine pancreas (96); pancreas epithelium (476); pancreas vasculature (19); pancreas lobe (83)
Aspect: anatomical structure

Genes expressed here, continued:
- Lap3: (TS22, RNA in situ) PMID:14681479
- Snw1: (TS23, RNA in situ) PMID:21267068; (TS22, RNA in situ) PMID:14681479
- B3gnt3: (TS28, RT-PCR)
- Btg2: (TS28, knock-in reporter) PMID:24194600
- Hdac10: (TS28, knock-in reporter) PMID:24194600
- Skint2: (TS28, RT-PCR) PMID:18408721
- Gcg (glucagon): (TS22, RNA in situ) PMID:18554416; (TS25, RT-PCR) PMID:12702762; 109 more
- Farsb (phenylalanyl-tRNA synthetase, beta subunit): (TS22, RNA in situ) PMID:14681479
- Hspa2: (TS23, RNA in situ) PMID:21267068
- Sgk3: (TS22, RNA in situ) PMID:14681479
- Oat: (TS22, RNA in situ) PMID:14681479
- Spred1: (TS20, western) PMID:20934536; (TS24, western) PMID:20934536; 2 more
- Ccdc186: (TS27, western) PMID:27293546; (TS28, immunohistochemistry) PMID:27293546
- Mt1: (TS23, RNA in situ) PMID:21267068
- Smo: (TS20, RT-PCR) PMID:26932670
- Grb2: (TS28, RT-PCR)
- Gsk3b: (TS23, RNA in situ) PMID:21267068; (TS28, RT-PCR); 1 more
- Pax6: (TS22, immunohistochemistry) PMID:14651921; (TS23, RT-PCR) PMID:26944677; 14 more
- Hltf (helicase-like transcription factor): (TS24, knock-in reporter) PMID:22452792; (TS28, knock-in reporter) PMID:22452792
- Cyb5r1: (TS22, RNA in situ) PMID:14681479
- Pgs1 (phosphatidylglycerophosphate synthase 1): (TS28, knock-in reporter) PMID:24194600
- Cep126: (TS28, knock-in reporter) PMID:24194600
- Snai2 (snail family zinc finger 2): (TS27, RT-PCR) PMID:17185046; (TS28, RT-PCR) PMID:17185046; 5 more
- Gtf2h2: (TS23, RNA in situ) PMID:21267068; (TS22, RNA in situ) PMID:14681479
- Tmtc3: (TS28, knock-in reporter) PMID:24194600
- Zeb2 (zinc finger E-box binding homeobox 2): (TS22, RNA in situ) PMID:14681479
- Shroom2: (TS28, immunohistochemistry) PMID:17666436
- Akt3: (TS28, RT-PCR) PMID:12783884
- Mir342: (TS27, RT-PCR) PMID:17936263; (TS28, RT-PCR) PMID:17936263; 1 more
- Wnt5a: (TS22, RT-PCR) PMID:26450967; (TS20, RT-PCR) PMID:26450967; 1 more
- Pde1c: (TS22, RNA in situ) PMID:17953485; (TS22, RNA in situ) PMID:14681479
- Slc2a8: (TS28, northern) PMID:10860996
- Coxfa4: (TS23, RNA in situ) PMID:21267068; (TS22, RNA in situ) PMID:14681479
- Lrrc8a: (TS28, knock-in reporter) PMID:24194600
- Grhpr: (TS22, RNA in situ) PMID:14681479
- Gkap1: (TS28, knock-in reporter) PMID:24194600
- Scamp5: (TS28, knock-in reporter) PMID:24194600
- Agpat3: (TS22, RNA in situ) PMID:14681479
- Psmc1: (TS28, RT-PCR)
- Inhba: (TS27, RT-PCR) PMID:12666204; (TS24, RT-PCR) PMID:12666204; 5 more
- Polr2b: (TS23, RNA in situ) PMID:21267068; (TS22, RNA in situ) PMID:14681479
- Fgfr2: (TS23, RT-PCR) PMID:12666204; (TS24, RT-PCR) PMID:12666204; 10 more
- Adamts18: (TS28, RT-PCR) PMID:27638769
- Btbd1: (TS28, knock-in reporter) PMID:24194600
- Ins1: (TS20, RT-PCR) PMID:1811941; (TS20, RT-PCR) PMID:8861960; 106 more
- Zic2: (TS28, RT-PCR)
- Csrp1: (TS22, RNA in situ) PMID:14681479
- Clcc1: (TS28, knock-in reporter) PMID:24194600
- Tars1: (TS22, RNA in situ) PMID:14681479
- Snx15: (TS28, knock-in reporter) PMID:24194600
- Nisch: (TS28, knock-in reporter) PMID:24194600
- Klb: (TS28, northern) PMID:11044614
- Cant1: (TS22, RNA in situ) PMID:14681479
- Slc25a45: (TS22, RNA in situ) PMID:14681479
- Prdx1: (TS22, RNA in situ) PMID:14681479
- Psmc3: (TS22, RNA in situ) PMID:14681479
- Sfrp1: (TS23, RNA in situ) PMID:21267068; (TS23, RT-PCR) PMID:18554416; 6 more
- Clmn: (TS23, RNA in situ) PMID:21267068
- Cldn15: (TS20, RT-PCR) PMID:22275141; (TS28, RT-PCR) PMID:22275141; 1 more
- Crls1: (TS22, RNA in situ) PMID:14681479
- Acaca (acetyl-Coenzyme A carboxylase alpha): (TS22, RNA in situ) PMID:14681479
- Cldn4: (TS23, RT-PCR) PMID:22275141; (TS28, RT-PCR) PMID:22275141; 2 more
- Steap2: (TS28, knock-in reporter) PMID:24194600
- Slc39a2 (solute carrier family 39 (zinc transporter), member 2): (TS28, RT-PCR) PMID:14525987
- Wdr47: (TS28, western) PMID:32320668
- Pdia3: (TS28, RT-PCR)
- Bmpr1a: (TS20, RNA in situ) PMID:7750489; (TS25, RT-PCR) PMID:12666204; 7 more
- Golga4: (TS22, RNA in situ) PMID:14681479
- Galr1: (TS28, RT-PCR)
- Mtmr2: (TS28, knock-in reporter); (TS28, RT-PCR)
- Antkmt: (TS28, knock-in reporter) PMID:24194600
- Slc22a17: (TS22, RNA in situ) PMID:14681479
- Mgll: (TS23, RNA in situ) PMID:21267068; (TS22, RNA in situ) PMID:14681479
- Mir30b: (TS27, RT-PCR) PMID:17936263; (TS28, RT-PCR) PMID:17936263; 1 more
- Gnpnat1 (glucosamine-phosphate N-acetyltransferase 1): (TS22, RNA in situ) PMID:14681479
- Tpi1: (TS22, RNA in situ) PMID:14681479; (TS22, RNA in situ) PMID:17626619
- Psma3: (TS23, RNA in situ) PMID:21267068
- Reg2: (TS28, knock-in reporter) PMID:24194600; (TS28, RT-PCR) PMID:8863190
- Pcdha: (TS22, RNA in situ) PMID:14681479
- Rrp8 (ribosomal RNA processing 8): (TS28, knock-in reporter) PMID:24194600
- Otp: (TS22, RNA in situ) PMID:14681479
- Nfil3: (TS28, knock-in reporter) PMID:24194600
- Twf1: (TS22, RNA in situ) PMID:14681479
- Ghr: (TS28, RT-PCR); (TS28, knock-in reporter) PMID:24194600
- Son: (TS22, RNA in situ) PMID:12466854; (TS22, RNA in situ) PMID:14681479
- Tgfb1: (TS23, RT-PCR) PMID:12666204; (TS20, RT-PCR) PMID:12666204; 5 more
- M6pr: (TS23, RNA in situ) PMID:1319896; (TS25, RNA in situ) PMID:1319896; 1 more
- Gfi1: (TS26, RT-PCR) PMID:34831029; (TS27, RT-PCR) PMID:34831029; 2 more
- Gfod1: (TS28, knock-in reporter) PMID:24194600
- Cry2: (TS22, RNA in situ) PMID:14681479
- Sparc: (TS28, northern) PMID:3384223
- Gabpa: (TS22, RNA in situ) PMID:12466854; (TS22, RNA in situ) PMID:14681479; 1 more
- Adam23: (TS28, RT-PCR) PMID:24589776; (TS27, RT-PCR) PMID:24589776
- Cebpz: (TS28, RT-PCR)
- Lynx1: (TS22, RNA in situ) PMID:14681479
- Skint4 (selection and upkeep of intraepithelial T cells 4): (TS28, RT-PCR) PMID:18408721
- Dazap1 (DAZ associated protein 1): (TS22, RNA in situ) PMID:14681479
- Ssr4: (TS23, RNA in situ) PMID:21267068
- Htra1: (TS23, RNA in situ) PMID:21267068
- Nid2: (TS28, immunohistochemistry) PMID:12243745
- Gulo: (TS22, RNA in situ) PMID:14681479
- Ctrb1: (TS23, RNA in situ) PMID:21267068
- Smarcd3: (TS28, RT-PCR) PMID:14701856
- Rarg: (TS28, RT-PCR); (TS28, northern) PMID:2544807
- Zfp157: (TS24, knock-in reporter) PMID:23315963
- Bckdhb: (TS22, RNA in situ) PMID:14681479
- Syt6: (TS22, RNA in situ) PMID:14681479; (TS22, RNA in situ) PMID:17953485
- Prss2: (TS25, northern) PMID:2294404; (TS28, northern) PMID:2294404; 5 more
- Scarb1: (TS28, knock-in reporter) PMID:24194600
- Impact: (TS26, RT-PCR) PMID:32324833
- Txnip: (TS22, RNA in situ) PMID:14681479; (TS28, knock-in reporter) PMID:24194600
- Gars1: (TS22, RNA in situ) PMID:14681479
- Ephb1: (TS21, RNA in situ) PMID:16446123; (TS20, RT-PCR) PMID:16446123; 2 more
- Kif1b: (TS28, knock-in reporter) PMID:24194600
- BC016548: (TS23, RNA in situ) PMID:21267068
- Mir3099: (TS28, RT-PCR) PMID:21466694
- Aff1: (TS21, RNA in situ) PMID:9365243; (TS22, RNA in situ) PMID:14681479
- Mir301: (TS27, RT-PCR) PMID:17936263; (TS28, RT-PCR) PMID:17936263; 1 more
- Spcs2: (TS22, RNA in situ) PMID:14681479
- Isl1: (TS22, RT-PCR) PMID:26450967; (TS22, RT-PCR) PMID:17448459; 26 more
- Ddx39a: (TS28, knock-in reporter) PMID:24194600
- Psmd12: (TS23, RNA in situ) PMID:21267068
- Jak2 (Janus kinase 2): (TS28, RT-PCR)
- Drd2: (TS28, RT-PCR)
- Disp2: (TS23, RT-PCR) PMID:26944677
- Ephb2 (Eph receptor B2): (TS20, RT-PCR) PMID:16446123; (TS22, RNA in situ) PMID:14681479; 3 more
- Map3k2: (TS22, RNA in situ) PMID:14681479
- Ttc39a (tetratricopeptide repeat domain 39A): (TS23, RNA in situ) PMID:21267068
- Taldo1: (TS22, RNA in situ) PMID:14681479
- Ifngr2: (TS22, RNA in situ) PMID:12466854
- Cd79b: (TS28, RT-PCR)
- Dad1: (TS28, RT-PCR); (TS22, RNA in situ) PMID:14681479
- Wwox (WW domain-containing oxidoreductase): (TS28, immunohistochemistry) PMID:17360458
- Zfyve21: (TS28, knock-in reporter) PMID:24194600
- Sox2 (SRY (sex determining region Y)-box 2): (TS20, RT-PCR) PMID:26932670; (TS20, RT-PCR) PMID:16306355; 4 more
- Csnk2b: (TS23, RNA in situ) PMID:21267068
- Mpo: (TS23, RNA in situ) PMID:21267068
- Mpc1: (TS28, western) PMID:27176894
- Tm4sf4: (TS28, knock-in reporter) PMID:24194600; (TS23, RT-PCR) PMID:21750032
- Gosr2: (TS28, knock-in reporter) PMID:24194600
- Aph1a: (TS28, knock-in reporter) PMID:24194600
- Tlk1: (TS28, knock-in reporter) PMID:24194600
- Cox6b1: (TS22, RNA in situ) PMID:14681479
- Cbfa2t2: (TS22, RNA in situ) PMID:14681479
- Prdx6b: (TS22, RNA in situ) PMID:14681479
- Cox4i1: (TS23, northern) PMID:9559644; (TS28, RT-PCR); 2 more
- Otud3: (TS23, RNA in situ) PMID:21267068
- Chst2: (TS28, northern) PMID:9712885; (TS22, RNA in situ) PMID:14681479; 1 more
- Nudt14: (TS28, knock-in reporter) PMID:24194600
- Gsn: (TS22, RNA in situ) PMID:14681479; (TS28, western) PMID:9819354
- Myo5c: (TS23, RNA in situ) PMID:21267068
- Sfrp4 (secreted frizzled-related protein 4): (TS20, RT-PCR) PMID:26450967; (TS22, RT-PCR) PMID:26450967
- Sgpp1: (TS22, RNA in situ) PMID:14681479
- Kcnk1: (TS23, RNA in situ) PMID:21267068
- Nup37: (TS28, knock-in reporter) PMID:24194600
- Lclat1: (TS28, RT-PCR) PMID:17675553
- Trpm2: (TS22, RNA in situ) PMID:12466854
- Ace2: (TS26, western) PMID:26029927; (TS24, western) PMID:26029927; 15 more
- Prdm4: (TS28, knock-in reporter) PMID:24194600
- Smim11 (small integral membrane protein 11): (TS22, RNA in situ) PMID:12466854; (TS22, RNA in situ) PMID:14681479; 1 more
- Dcps (decapping enzyme, scavenger): (TS28, knock-in reporter) PMID:24194600
- Atp5f1d: (TS22, RNA in situ) PMID:14681479
- Zfpm1: (TS22, RNA in situ) PMID:14681479
- Parpbp (PARP1 binding protein): (TS28, knock-in reporter) PMID:24194600
- Ncoa1: (TS28, knock-in reporter) PMID:24194600
- Ndufb10: (TS22, RNA in situ) PMID:14681479
- Rcan1: (TS22, RNA in situ) PMID:14681479
- Ctps1: (TS22, RNA in situ) PMID:14681479
- Ilk: (TS28, knock-in reporter) PMID:24194600; (TS28, RT-PCR)
- Sox7: (TS20, RT-PCR) PMID:12815626; (TS23, RT-PCR) PMID:16306355; 2 more
- Id3 (inhibitor of DNA binding 3): (TS20, RNA in situ) PMID:8922523
- Oxtr: (TS28, knock-in reporter) PMID:24194600
- Plcb4: (TS22, RNA in situ) PMID:14681479
- Serpina10: (TS23, RNA in situ) PMID:21267068
- Dsg2 (desmoglein 2): (TS23, RNA in situ) PMID:21267068; (TS28, knock-in reporter) PMID:24194600
- Ano1: (TS22, RNA in situ) PMID:14681479; (TS22, RNA in situ) PMID:18729231
- Wnt4: (TS22, RNA in situ) PMID:26450967; (TS22, RT-PCR) PMID:26450967; 1 more
- Paral1: (TS23, RNA in situ) PMID:21267068
- Anapc13: (TS28, knock-in reporter) PMID:24194600
- Cfap20: (TS28, northern) PMID:8688464
- Slc38a5: (TS23, RT-PCR) PMID:18554416; (TS21, RT-PCR) PMID:18554416; 2 more
- Trip6: (TS28, northern) PMID:10826496
- Bmpr1b: (TS27, RT-PCR) PMID:12666204; (TS25, RT-PCR) PMID:12666204; 5 more
- Gclc (glutamate-cysteine ligase, catalytic subunit): (TS22, RNA in situ) PMID:14681479
- Gabrp: (TS28, RT-PCR)
- Sart1: (TS28, knock-in reporter) PMID:24194600
- Rarb: (TS21, RNA in situ) PMID:10842077; (TS20, RNA in situ) PMID:1966045; 1 more
- Ehf: (TS23, RNA in situ) PMID:21267068; (TS22, RNA in situ) PMID:17609113
- Cryba2 (crystallin, beta A2): (TS26, RT-PCR) PMID:18554416; (TS21, RT-PCR) PMID:18554416; 2 more
- Asb8: (TS28, knock-in reporter) PMID:24194600
- Atp2a2: (TS28, knock-in reporter) PMID:24194600
- Iah1: (TS23, RNA in situ) PMID:21267068
- Mtap: (TS22, RNA in situ) PMID:14681479
- Pygo1: (TS21, RT-PCR) PMID:18452912; (TS23, RT-PCR) PMID:18452912
- Erich5: (TS23, RNA in situ) PMID:21267068
- Dusp9: (TS23, RNA in situ) PMID:21267068; (TS22, RNA in situ) PMID:14681479
- Coq7: (TS22, RNA in situ) PMID:14681479
- Mbd2: (TS23, RNA in situ) PMID:21267068
- Sat1: (TS22, RNA in situ) PMID:14681479
- Kcnh1: (TS28, RT-PCR)
- Dpm2: (TS28, knock-in reporter) PMID:24194600
- Stx11: (TS26, RT-PCR) PMID:19169743; (TS28, RT-PCR) PMID:19169743; 1 more
- Acvr1b: (TS23, RT-PCR) PMID:12666204; (TS20, RNA in situ) PMID:7577669; 6 more
- Sptlc2: (TS22, RNA in situ) PMID:14681479
- Pcgf2 (polycomb group ring finger 2): (TS28, knock-in reporter) PMID:24194600
- Alg8: (TS22, RNA in situ) PMID:14681479
- Egf (epidermal growth factor): (TS21, RT-PCR) PMID:12399441; (TS28, RT-PCR) PMID:12399441; 2 more
- Gjc1: (TS28, knock-in reporter) PMID:24194600
- Chuk: (TS28, RT-PCR)
- Xk: (TS28, knock-in reporter) PMID:24194600
- Atp1b1: (TS22, RNA in situ) PMID:14681479; (TS23, RNA in situ) PMID:21267068
- Actg1: (TS28, knock-in reporter) PMID:24194600
- Mir19b-1: (TS25, RT-PCR) PMID:21781967; (TS20, RT-PCR) PMID:21781967; 2 more
- Vav2: (TS28, northern) PMID:8710375
- Hnrnpc: (TS28, knock-in reporter) PMID:24194600
- Kpna4: (TS22, RNA in situ) PMID:14681479
- Gabrb2: (TS22, RNA in situ) PMID:17953485; (TS22, RNA in situ) PMID:14681479
- Acads: (TS28, northern) PMID:10754102
- Mpv17l2: (TS28, knock-in reporter) PMID:24194600
- Zscan10 (zinc finger and SCAN domain containing 10): (TS28, RT-PCR) PMID:16971461
- Gal: (TS28, RT-PCR)
- Bag1: (TS28, RT-PCR)
- Sox18: (TS20, RT-PCR) PMID:12815626; (TS28, knock-in reporter) PMID:24194600; 2 more
- Trim3: (TS28, knock-in reporter) PMID:24194600
- Gpld1: (TS22, RNA in situ) PMID:14681479
- Invs: (TS23, RNA in situ) PMID:21267068
- Gm30263: (TS23, RT-PCR) PMID:23040067; (TS21, RT-PCR) PMID:23040067
- Dhx34: (TS23, RNA in situ) PMID:21267068
- Gabrb1 (gamma-aminobutyric acid type A receptor subunit beta 1): (TS22, RNA in situ) PMID:14681479; (TS22, RNA in situ) PMID:17953485
- Tenm2: (TS22, RNA in situ) PMID:14681479; (TS22, RNA in situ) PMID:17953485
- Adcy7: (TS28, knock-in reporter); (TS28, RT-PCR)
- Atp5pb: (TS22, RNA in situ) PMID:14681479
- Tbccd1: (TS23, RNA in situ) PMID:21267068
- Epb41l1: (TS28, knock-in reporter) PMID:24194600
- Col6a2 (collagen, type VI, alpha 2): (TS28, knock-in reporter) PMID:24194600
- Cdx2: (TS20, RT-PCR) PMID:26932670; (TS28, RT-PCR)
- Chek1: (TS23, northern) PMID:9278511
- Mageh1: (TS22, RNA in situ) PMID:14681479
- Itga3: (TS22, RNA in situ) PMID:14681479
- Fndc3b: (TS28, knock-in reporter) PMID:24194600
- Kcnj11: (TS28, knock-in reporter) PMID:24194600; (TS23, RNA in situ) PMID:21267068
- Atic: (TS22, RNA in situ) PMID:14681479
- Cox7c: (TS22, RNA in situ) PMID:14681479; (TS28, knock-in reporter) PMID:24194600
- Maoa: (TS22, RNA in situ) PMID:14681479
- Gsta13: (TS22, RNA in situ) PMID:14681479
- Gimap8: (TS28, knock-in reporter) PMID:24194600
- Gskip: (TS28, western) PMID:26582204; (TS28, RT-PCR) PMID:26582204
- Bub1b: (TS23, RNA in situ) PMID:21267068; (TS22, RNA in situ) PMID:14681479
- C2cd4a: (TS24, RT-PCR) PMID:27349930; (TS23, RT-PCR) PMID:27349930; 5 more
- Foxm1: (TS21, immunohistochemistry) PMID:21270518
- Pafah1b1: (TS22, RNA in situ) PMID:14681479
- Akr1c6: (TS23, RNA in situ) PMID:21267068
- Pofut2: (TS22, RNA in situ) PMID:12466854; (TS22, RNA in situ) PMID:14681479
- Ephb3: (TS22, RT-PCR) PMID:16446123; (TS21, RNA in situ) PMID:16446123; 2 more
- Map3k5: (TS22, RNA in situ) PMID:14681479
- Gpr65: (TS28, RT-PCR)
- Cbs: (TS22, RNA in situ) PMID:14681479; (TS22, RNA in situ) PMID:12466854
- 1700088E04Rik: (TS28, knock-in reporter) PMID:24194600
- Tbck: (TS28, knock-in reporter) PMID:24194600
- Gtsf1l: (TS28, RT-PCR) PMID:17919994
- Sfn: (TS22, RNA in situ) PMID:14681479
- Dnaja1: (TS28, knock-in reporter) PMID:24194600
- Prdm16: (TS22, RNA in situ) PMID:19853285
- Ppp2r5c: (TS28, RT-PCR) PMID:24425002
- Uqcrq: (TS22, RNA in situ) PMID:14681479
- Apc: (TS23, RNA in situ) PMID:21267068
- Atp6v1h: (TS22, RNA in situ) PMID:14681479
- Runx1 (runt related transcription factor 1): (TS20, RNA in situ) PMID:7647375
- Svop: (TS22, RNA in situ) PMID:14681479
- Nmb: (TS28, knock-in reporter) PMID:24194600
- Slc35b4: (TS28, knock-in reporter) PMID:24194600
- Tent4a: (TS28, knock-in reporter) PMID:24194600
- Rnf138: (TS23, RNA in situ) PMID:21267068
- Tnfrsf1a (tumor necrosis factor receptor superfamily, member 1a): (TS28, knock-in reporter) PMID:24194600
- Ak4: (TS22, RNA in situ) PMID:14681479
- Sema6c: (TS28, RT-PCR); (TS28, knock-in reporter)
- Klhdc7a: (TS28, knock-in reporter) PMID:24194600
- Sox30: (TS20, RT-PCR) PMID:12815626; (TS23, RT-PCR) PMID:12815626; 1 more
- Atp5mc3 (ATP synthase membrane subunit c locus 3): (TS22, RNA in situ) PMID:14681479
- Mob2: (TS28, knock-in reporter) PMID:24194600
- Dhx29: (TS28, knock-in reporter) PMID:24194600
- Nnat: (TS28, northern) PMID:7556909; (TS23, RT-PCR) PMID:26944677
- Frzb: (TS28, RT-PCR); (TS20, RT-PCR) PMID:26450967; 3 more
- Chlsn: (TS28, knock-in reporter) PMID:24194600
- Raf1 (Raf1 proto-oncogene, serine/threonine kinase): (TS28, northern) PMID:1690378
- Slc25a3: (TS22, RNA in situ) PMID:14681479; (TS28, knock-in reporter) PMID:24194600
- Gpt2: (TS22, RNA in situ) PMID:14681479
- Nup62: (TS28, knock-in reporter) PMID:24194600
- Mir346: (TS28, RT-PCR) PMID:17936263; (TS27, RT-PCR) PMID:17936263; 1 more
- Sfxn5: (TS28, knock-in reporter) PMID:24194600
- Fam110d: (TS23, RNA in situ) PMID:21267068
- Des: (TS28, immunohistochemistry) PMID:31439548
- Prss12: (TS28, RT-PCR)
- Acadvl: (TS28, northern) PMID:10754102; (TS22, RNA in situ) PMID:14681479
- Acvr2b: (TS23, RT-PCR) PMID:12666204; (TS20, RT-PCR) PMID:12666204; 5 more
- Nefh: (TS28, RT-PCR)
- Mrto4: (TS23, RNA in situ) PMID:21267068
- Lsamp: (TS22, RNA in situ) PMID:14681479
- Cldn12: (TS28, RT-PCR) PMID:22275141; (TS20, RT-PCR) PMID:22275141; 2 more
- Fadd: (TS28, RT-PCR)
- Pmpcb: (TS28, knock-in reporter) PMID:24194600
- Ascl1: (TS23, RNA in situ) PMID:10903178
- Rasa1: (TS28, knock-in reporter) PMID:24194600
- Lats2: (TS28, RT-PCR); (TS28, knock-in reporter)
- Urb1: (TS22, RNA in situ) PMID:12466854
- Tpd52: (TS23, RNA in situ) PMID:21267068
- Slbp: (TS28, RT-PCR) PMID:26159997
- Usp16: (TS22, RNA in situ) PMID:14681479
- Cnot9: (TS28, western) PMID:21741365
- Hoxb3: (TS20, RNA in situ) PMID:1582411
- Vegfb: (TS22, RNA in situ) PMID:10340753; (TS20, RNA in situ) PMID:10340753; 6 more
- Adamts15: (TS28, knock-in reporter) PMID:24194600
- Exoc8: (TS28, knock-in reporter) PMID:24194600
- Kars1: (TS22, RNA in situ) PMID:14681479
- Slc44a1: (TS23, RNA in situ) PMID:21267068
- Med13: (TS28, northern) PMID:12093747
- Gpx3: (TS22, RNA in situ) PMID:14681479; (TS25, immunohistochemistry) PMID:21948268
- Scd2: (TS22, RNA in situ) PMID:14681479
- Rxrb: (TS22, RNA in situ) PMID:17609113
- Marveld2: (TS28, knock-in reporter) PMID:24194600; (TS23, RNA in situ) PMID:21267068
- Tnpo2: (TS28, knock-in reporter) PMID:24194600
- Ndufv1: (TS23, RNA in situ) PMID:21267068; (TS28, knock-in reporter) PMID:24194600
- Ahcyl1: (TS22, RNA in situ) PMID:14681479
- Mir15a: (TS24, RT-PCR) PMID:17936263; (TS28, RT-PCR) PMID:17936263; 1 more
- Pcsk1: (TS26, immunohistochemistry) PMID:12049785; (TS22, immunohistochemistry) PMID:12049785; 5 more
- Dennd2d: (TS28, knock-in reporter) PMID:24194600
- Galk2: (TS22, RNA in situ) PMID:14681479
- Dlst: (TS22, RNA in situ) PMID:17626619; (TS22, RNA in situ) PMID:14681479
- Nek1: (TS28, western) PMID:25030234
- Emg1: (TS28, knock-in reporter) PMID:24194600
- Ca9: (TS28, western) PMID:15385577; (TS20, immunohistochemistry) PMID:16719910; 1 more
- Entpd1: (TS28, knock-in reporter) PMID:24194600
- Adcy3: (TS28, RT-PCR)
- Cela1: (TS23, RNA in situ) PMID:21267068; (TS28, western) PMID:26443822
- Mir96: (TS28, RT-PCR) PMID:17936263; (TS24, RT-PCR) PMID:17936263; 1 more
- Hnf4g: (TS28, RT-PCR) PMID:10786614
- Get1 (guided entry of tail-anchored proteins factor 1): (TS28, knock-in reporter) PMID:24194600
- Gtf2b: (TS20, western) PMID:20934536; (TS24, western) PMID:20934536; 1 more
- Ogt: (TS22, RNA in situ) PMID:14681479
- Slc26a7: (TS23, RNA in situ) PMID:21267068; (TS22, RNA in situ) PMID:14681479
- Suco: (TS28, northern) PMID:20440000
- H2-D1: (TS28, RT-PCR)
- Fgfrl1: (TS23, RNA in situ) PMID:21267068
- Prox1: (TS23, RNA in situ) PMID:21267068; (TS20, RNA in situ) PMID:7908825; 1 more
- Pold3: (TS22, RNA in situ) PMID:14681479
- Inf2: (TS28, knock-in reporter) PMID:24194600
- Vnn1 (vanin 1): (TS21, immunohistochemistry) PMID:31323030; (TS21, RT-PCR) PMID:31323030
- Pde7a (phosphodiesterase 7A): (TS22, RNA in situ) PMID:14681479
- Acsm2: (TS28, knock-in reporter) PMID:24194600
- Cmtm8: (TS23, RNA in situ) PMID:21267068
- Atp2b1 (ATPase, Ca++ transporting, plasma membrane 1): (TS28, knock-in reporter) PMID:24194600
- Gata6: (TS28, RT-PCR) PMID:15539431; (TS25, RT-PCR) PMID:15539431; 4 more
- Polr2l: (TS23, RNA in situ) PMID:21267068; (TS22, RNA in situ) PMID:14681479
- Clca3a2: (TS23, RNA in situ) PMID:21267068
- Ccdc198: (TS23, RNA in situ) PMID:21267068
- Cth: (TS22, RNA in situ) PMID:14681479
- Kif21a: (TS28, knock-in reporter) PMID:24194600
- Lmo4 (LIM domain only 4): (TS28, western) PMID:15805422
- Vtcn1: (TS28, RT-PCR) PMID:12920180
- Pip5k1a: (TS22, RNA in situ) PMID:14681479
- Zcchc18: (TS23, RNA in situ) PMID:21267068
- Gins1: (TS22, RNA in situ) PMID:14681479
- Sult2b1: (TS22, RNA in situ) PMID:14681479
- Ada: (TS28, RT-PCR)
- Pgf: (TS28, RT-PCR) PMID:8903720
- Pknox1: (TS22, RNA in situ) PMID:12466854
- Acbd3: (TS28, knock-in reporter) PMID:24194600
- Adamts5: (TS28, knock-in reporter); (TS28, RT-PCR)
- Psmf1: (TS28, knock-in reporter) PMID:24194600
- Lima1: (TS28, knock-in reporter) PMID:24194600
- Atl2: (TS23, RNA in situ) PMID:21267068
- Zbed4: (TS28, knock-in reporter) PMID:24194600
- Chaf1b: (TS22, RNA in situ) PMID:14681479; (TS22, RNA in situ) PMID:12466854
- E2f3: (TS22, RNA in situ) PMID:14681479
- Dnmt3l: (TS22, RNA in situ) PMID:14681479
- Pfkm: (TS22, RNA in situ) PMID:17626619
- Cd40: (TS28, RT-PCR)
- Prkn: (TS22, RNA in situ) PMID:17953485; (TS22, RNA in situ) PMID:14681479
- Rab3ip: (TS28, knock-in reporter) PMID:24194600
- Bola1: (TS28, knock-in reporter) PMID:24194600
- Grin2b: (TS28, RT-PCR)
- Dnaja4: (TS28, knock-in reporter) PMID:24194600
- Rpn1: (TS22, RNA in situ) PMID:14681479
- Cfap126: (TS28, RT-PCR) PMID:22153975
- Aqp4: (TS23, RNA in situ) PMID:21267068
- Pigs: (TS22, RNA in situ) PMID:14681479
- Arrdc1: (TS28, knock-in reporter) PMID:24194600
- Gm40264 (predicted gene, 40264): (TS22, RNA in situ) PMID:28335007
- Fbxo31: (TS28, knock-in reporter) PMID:24194600
- Atat1: (TS28, RT-PCR) PMID:23720746
- Sec63: (TS28, knock-in reporter) PMID:24194600
- Pde8a: (TS28, knock-in reporter) PMID:24194600
- Adck2: (TS28, knock-in reporter) PMID:24194600
- Polr2h: (TS22, RNA in situ) PMID:14681479
- Tmx2: (TS28, knock-in reporter) PMID:24194600
- Lpar6: (TS28, knock-in reporter) PMID:24194600
- Golgb1: (TS28, immunohistochemistry) PMID:27293546
- Idh3a: (TS22, RNA in situ) PMID:14681479; (TS22, RNA in situ) PMID:17626619
- Lpar1: (TS28, knock-in reporter) PMID:24194600
- Hhip: (TS27, RT-PCR) PMID:12917290; (TS20, RT-PCR) PMID:26932670; 5 more
- Mir344c: (TS28, RT-PCR) PMID:27034842
- Chic2: (TS28, knock-in reporter) PMID:24194600
- Ndufa9: (TS23, RNA in situ) PMID:21267068; (TS22, RNA in situ) PMID:14681479
- Tspyl2: (TS22, immunohistochemistry) PMID:12619135; (TS24, immunohistochemistry) PMID:12619135; 3 more
- Gpd2: (TS22, RNA in situ) PMID:14681479
- Mir495: (TS24, RT-PCR) PMID:19913497; (TS22, RT-PCR) PMID:19913497
- Slc35f2: (TS22, RNA in situ) PMID:14681479; (TS23, RNA in situ) PMID:21267068
- Dnajc3: (TS28, RT-PCR)
- Stx19: (TS28, knock-in reporter) PMID:24194600
- Gaa: (TS28, RNA in situ) PMID:10233847
- Kpna1: (TS23, RNA in situ) PMID:21267068; (TS28, RT-PCR)
- Adora2b (adenosine A2b receptor): (TS28, knock-in reporter) PMID:24194600
- Gfod2: (TS28, knock-in reporter) PMID:24194600
- Dab1: (TS22, RNA in situ) PMID:14681479
- Cpn1: (TS28, knock-in reporter) PMID:24194600; (TS22, RNA in situ) PMID:17626619; 1 more
- Slfn1: (TS28, knock-in reporter) PMID:24194600
- Borcs8: (TS28, knock-in reporter) PMID:24194600
- Gsta1: (TS22, RNA in situ) PMID:14681479
- Impdh2: (TS22, RNA in situ) PMID:14681479
- Slc25a4: (TS28, western) PMID:9207786
- Slc50a1 (solute carrier family 50 (sugar transporter), member 1): (TS28, knock-in reporter) PMID:24194600
- Ly6e: (TS28, RT-PCR) PMID:28679758
- Smpd1: (TS22, RNA in situ) PMID:14681479
- Mir29b-2: (TS28, RT-PCR) PMID:17936263; (TS27, RT-PCR) PMID:17936263; 1 more
- Inppl1: (TS22, RNA in situ) PMID:14681479; (TS28, RT-PCR) PMID:10610720
- Impa2: (TS22, RNA in situ) PMID:14681479
- Nudt21: (TS22, RNA in situ) PMID:14681479
- Tmprss2: (TS28, RT-PCR) PMID:16428450; (TS28, RT-PCR) PMID:20152175
- Pgpep1: (TS23, RNA in situ) PMID:21267068
- Thbs4: (TS28, RT-PCR)
- Mir24-2: (TS27, RT-PCR) PMID:17936263; (TS24, RT-PCR) PMID:17936263; 1 more
- Faah: (TS23, RNA in situ) PMID:21267068
- Ssbp2: (TS28, knock-in reporter) PMID:24194600
- Dll3: (TS20, RT-PCR) PMID:26450967
- Emc8: (TS28, knock-in reporter) PMID:24194600
- Ephb6 (Eph receptor B6): (TS20, RT-PCR) PMID:16446123; (TS24, RT-PCR) PMID:16446123; 1 more
- Fgfr3: (TS20, RT-PCR) PMID:12666204; (TS21, RT-PCR) PMID:12666204; 8 more
- Glb1l2: (TS21, RT-PCR) PMID:18554416; (TS26, RT-PCR) PMID:18554416; 1 more
- Cryaa (crystallin, alpha A): (TS22, RNA in situ) PMID:12466854
- Ndufs4: (TS22, RNA in situ) PMID:14681479
- Vps13d: (TS28, knock-in reporter) PMID:24194600
- Atp5mc1: (TS22, RNA in situ) PMID:14681479
- Cul5: (TS28, knock-in reporter) PMID:24194600
- Grik1: (TS22, RNA in situ) PMID:14681479
- Araf: (TS28, northern) PMID:1690378
- Laptm5: (TS28, RT-PCR)
- Rnh1: (TS23, RNA in situ) PMID:21267068
- Ctps2: (TS22, RNA in situ) PMID:14681479
- Rfx7: (TS22, RNA in situ) PMID:14681479
- Dtd1: (TS22, RNA in situ) PMID:14681479
- Vegfa: (TS22, RNA in situ) PMID:7647376

Further genes annotated to more specific terms (272):
2310030G06Rik, Abcb9, Abcf1, Abhd2, Acp5, Actl6a, Adamts10, Adamts16, Aebp2, Agtr1a, Akap12, Akap9, Akr1c12, Akr1c19, Alcam, Alg3, Ano9, Anxa4, Ap1g2, Aplp1, Appl2, Arc, Arhgdig, Aspm, Asxl2,
Azin1, Bcap29, Bgn, Bicc1, Bsg, Capsl, Card10, Cavin1, Cblc, Cchcr1, Ccn5, Cd34, Cdc26, Cdk11b, Celf3, Cenph, Chd3, Cldn9, Clec16a, Clxn, Cnmd, Col14a1, Col15a1, Col1a1, Col1a2,
Col3a1, Col5a2, Crip2, Cyp4v3, Dct, Derl1, Diablo, Dnajc12, Dnajc22, Dnajc6, Eea1, Egr1, Eif2ak3, Eif4ebp1, Eif5a, Elf3, Eln, Emilin1, Enpp4, Erbb4, Erp29, Etl4, Etv5, Eva1b, Fam110c,
Fam111a, Fam151a, Fam241b, Fbln2, Fbn2, Fgfbp1, Fjx1, Fkbp11, Fkbp4, Fn1, Foxp4, Fuca1, Fxyd3, Gdap1l1, Gjb1, Gnb2, Gnmt, Gpc6, Grk3, Gstt1, Gypc, H1f0, H1f3, Hgf, Hif3a,
Hmgb1, Hmgb4, Hmgn3, Hypk, Igfbp5, Ipo11, Isl2, Itih2, Itln1, Itm2b, Kcnq1, Khsrp, Kif1c, Klf4, Klf5, Krt7, Lamc2, Lamp1, Lars2, Lats1, Lgi2, Lipa, Lman1, Loxl3, Lpar4,
Lrg1, Lrig3, Lrrn1, Lsm6, Maged1, Maml3, Mcfd2, Mettl26, Mfap2, Mir503, Mir541, Misp, Mmp2, Mov10, Mrpl4, Mrpl53, Mrps18a, Mrps31, Mtfp1, Mycbpap, Myl2, Naca, Ndufb5, Neo1, Nf2,
Nfib, Nhp2, Nop58, Nopchap1, Nsmce1, Ntn1, Nup54, Nxt1, Odr4, Olfml3, Orc4, Osr1, Osr2, Ostc, Pacrg, Pam16, Pbld2, Pcsk2, Pdia6, Pdlim1, Peg3, Phf11d, Pim2, Pitpnb, Plin2,
Plk3, Plod3, Pnliprp2, Ppp1r1a, Ppp4r1, Ppp6c, Prpf4b, Prxl2a, Psma7, Ptprc, Rab3d, Rai2, Rassf6, Rcn3, Rem2, Rflna, Rnasek, Rnf40, Rorc, Rpl14, Rpl17, Rpl37a, Rps11, Rps27, Rps3,
Rps7, Rreb1, S100a11, S1pr3, Sc5d, Scara3, Sdc2, Sdcbp2, Sel1l, Selenos, Serpinf2, Serping1, Sfr1, Skint1, Slc1a4, Slc31a1, Slu7, Smurf1, Sparcl1, Srrm1, Ssbp3, Ssr2, St6galnac2, Surf4, Swi5,
Swt1, Sympk, Taf15, Tagln, Tbx2, Tbx3, Tceal3, Tceal5, Tceal8, Tceal9, Tcerg1, Tcf19, Tcf21, Tcf25, Tfrc, Tgm2, Tjp3, Tmed6, Tmeff2, Tmem248, Tmsb4x, Tor3a, Tpm1, Traf7, Trmt112,
Tspan15, Tspan6, Tub, Txnl1, Ube2c, Ubxn1, Ufm1, Ufsp2, Usp46, Vamp2, Vwa5b2, Vwf, Wdr75, Wdr83, Zc2hc1c, Zdhhc2, Zdhhc4, Zfp113, Zfp326, Zfp473, Zfp707, Zfp830
